Gene set: RNA capping
Species: Homo sapiens
Database: Harmonizome dataset GO Biological Process Annotations 2025
Description: The sequence of enzymatic reactions by which a cap structure is added to the 5' end of a nascent RNA polymerase II transcript. All RNA polymerase II transcripts receive a 7-methyl-G cap. Then for (at least) small nuclear RNAs (snRNAs) and small nucleolar RNAs (snoRNAs), the7-methyl-G cap is hypermethylated to become a 2,2,7-trimethylguanosine (TMG) cap. (Gene Ontology, GO_0036260)
Link: http://amigo.geneontology.org/amigo/term/GO:0036260
Set type: biological process
Association: gene-biological process associations from curated gene annotations
Measurement: association by literature curation

Genes (7):
LIN9 SNRPB SNRPD2 SNRPD3 SNRPE SNRPF SNRPG
